Organism: Rattus norvegicus
Source: Rat Genome Database Pathway Ontology annotations
Evidence codes: ISO sequence orthology

Genes annotated directly: ISO from SMPDB (30):
- Adra1a (adrenoceptor alpha 1A)
- Atp1a1 (ATPase Na+/K+ transporting subunit alpha 1)
- Atp1a2 (ATPase Na+/K+ transporting subunit alpha 2)
- Atp1a3 (ATPase Na+/K+ transporting subunit alpha 3)
- Atp1a4 (ATPase Na+/K+ transporting subunit alpha 4)
- Atp1b1 (ATPase Na+/K+ transporting subunit beta 1)
- Atp1b2 (ATPase Na+/K+ transporting subunit beta 2)
- Atp1b3 (ATPase Na+/K+ transporting subunit beta 3)
- Atp1b4 (ATPase Na+/K+ transporting family member beta 4)
- Cacna1a (calcium voltage-gated channel subunit alpha1 A)
- Cacna2d2 (calcium voltage-gated channel auxiliary subunit alpha2delta 2)
- Cacnb1 (calcium voltage-gated channel auxiliary subunit beta 1)
- Chrna4 (cholinergic receptor nicotinic alpha 4 subunit)
- Chrnb2 (cholinergic receptor nicotinic beta 2 subunit)
- Drd1 (dopamine receptor D1)
- Fxyd2 (FXYD domain-containing ion transport regulator 2)
- Grin1 (glutamate ionotropic receptor NMDA type subunit 1)
- Grin2a (glutamate ionotropic receptor NMDA type subunit 2A)
- Grin3a (glutamate ionotropic receptor NMDA type subunit 3A)
- Htr1a (5-hydroxytryptamine receptor 1A)
- Kcnd2 (potassium voltage-gated channel subfamily D member 2)
- Kcnip2 (potassium voltage-gated channel interacting protein 2)
- Oprm1 (opioid receptor, mu 1)
- Pcsk2 (proprotein convertase subtilisin/kexin type 2)
- Pomc (proopiomelanocortin)
- Scn10a (sodium voltage-gated channel alpha subunit 10)
- Scn1b (sodium voltage-gated channel beta subunit 1)
- Slc6a2 (solute carrier family 6 member 2)
- Slc6a3 (solute carrier family 6 member 3)
- Slc6a4 (solute carrier family 6 member 4)

Pathway: buprenorphine pharmacodynamics pathway
The pathway of buprenorphine-target interaction and of the biochemical or physiological responses to drug. The drug is a non-selective, mixed agonist-antagonist opioid receptor modulator. Genetic variations can cause differences in the response of the organism to the drug.
Identifier: PW:0002191
Parent terms: is a buprenorphine drug pathway
